Phenotype: Delayed tibial epiphyseal ossification
Species: Homo sapiens
Database: Human Phenotype Ontology gene annotations
Description: Developmental delay of ossification of an epiphysis of the tibia.
Identifier: HP:6000867
Parent terms: is a Abnormality of tibial epiphyses

Genes with this phenotype in their diseases (1):
- COL2A1 (collagen type II alpha 1 chain): achondrogenesis type II (OMIM:200610, 1/1)
